Coffin-Siris syndrome 10
Drosophila melanogaster, Alliance of Genome Resources disease annotations

A Coffin-Siris syndrome characterized by mild to severe intellectual disability, global developmental delay, mild but distinct facial dysmorphism, fifth finger clinodactyly, and small stature that has material basis in heterozygous mutation in the SOX4 gene on chromosome 6p22.3.

Identifier: DOID:0112371
Synonyms: CSS10; IDDSDF; INTELLECTUAL DEVELOPMENTAL DISORDER WITH SPEECH DELAY AND DYSMORPHIC FACIES; SOX4-RELATED CONDITION
Parent terms: is a Coffin-Siris syndrome
Evidence codes: IEA electronic annotation

Associated genes (1):
- Sox14 (Sox box protein 14): implicated via orthology, IEA based on SOX4 (Hsa)
